Phenotype: cranial division of the internal carotid artery
Species: Danio rerio
Database: ZFIN single-gene phenotypes, by affected structure or process
Description: Caudal branch of the internal carotid artery that gives rise to the branches that supply the diencephalon and telencephalon.
Identifier: ZFA:0001059
Synonyms: anterior cerebral carotid artery; anterior rami of the cerebral carotid artery; CrDI; rostral division of the internal carotid artery
Parent terms: is a anatomical entity; is a artery; part of internal carotid artery
Aspect: zebrafish anatomy

Genes whose perturbation gives this phenotype (3):
- lemd3 (LEM domain containing 3): (dysplastic) pku6Tg + MO1-lemd3 ZDB-PUB-180820-10; (dysplastic) pku6Tg + MO2-lemd3 ZDB-PUB-180820-10
- pitpnm3 (PITPNM family member 3): (dysplastic) pku6Tg + MO1-pitpnm3 ZDB-PUB-180820-10; (dysplastic) pku6Tg + MO2-pitpnm3 ZDB-PUB-180820-10
- sars1 (seryl-tRNA synthetase 1): (dysplastic) pku6Tg + MO4-sars1 ZDB-PUB-180820-10; (dysplastic) pku6Tg + MO1-sars1 ZDB-PUB-180820-10
